negative regulation of cell migration involved in sprouting angiogenesis
Macaca mulatta, Gene Ontology annotations

Any process that decreases the frequency, rate or extent of cell migration involved in sprouting angiogenesis. Cell migration involved in sprouting angiogenesis is the orderly movement of endothelial cells into the extracellular matrix in order to form new blood vessels contributing to the process of sprouting angiogenesis.

Identifier: GO:0090051
Parent terms: is a negative regulation of blood vessel endothelial cell migration; is a regulation of cell migration involved in sprouting angiogenesis
Regulates: negatively regulates cell migration involved in sprouting angiogenesis
Aspect: biological process
Evidence codes: IEA electronic annotation

Genes annotated directly: involved in, IEA (11):
- CARD10 (caspase recruitment domain family member 10)
- DLL4 (delta like canonical Notch ligand 4)
- HDAC5 (histone deacetylase 5)
- KLF4 (KLF transcription factor 4)
- MEOX2 (mesenchyme homeobox 2)
- MMRN2 (multimerin 2)
- NOTCH1 (notch receptor 1)
- PDCD10 (programmed cell death 10)
- SPRED1 (sprouty related EVH1 domain containing 1)
- TBXA2R (thromboxane A2 receptor)
- THBS1 (thrombospondin 1)
